Set: GDP-L-fucose
Organism: Homo sapiens
Source: Harmonizome dataset HMDB Metabolites of Enzymes
Set type: metabolite
Association: protein-metabolite associations by manual literature curation
Measurement: association by literature curation
A GDP-fucose in which the fucosyl residue has L-configuration. (Chemical Entities of Biological Interest Ontology, CHEBI_17009)
Link: http://www.hmdb.ca/metabolites/HMDB01095

Genes (10):
- FPGT (fucose-1-phosphate guanylyltransferase)
- FUT1 (fucosyltransferase 1 (H blood group))
- FUT2 (fucosyltransferase 2 (H blood group))
- FUT3 (fucosyltransferase 3 (Lewis blood group))
- FUT5 (fucosyltransferase 5)
- FUT6 (fucosyltransferase 6)
- FUT7 (fucosyltransferase 7)
- FUT8 (fucosyltransferase 8)
- FUT9 (fucosyltransferase 9)
- GFUS (GDP-L-fucose synthase)
